microRNA: mmu-miR-6917-5p
Species: Mus musculus
Database: DIANA-TarBase v9

Targets supported by HITS-CLIP (2):
Tars1, Ubtf
